Relations of Homo sapiens PPP1R3F in curated interaction databases, through Pathway Commons

PPP1R3F interacts with AGTR1 (IntAct/BioGRID) [PMID 28298427]; DDX39A (BioGRID) [PMID 32393512]; DYRK1A (IntAct/BioGRID) [PMID 23602568, 30773093]; DYRK1B (IntAct/BioGRID) [PMID 23602568, 32707033]; GPR35 (IntAct/BioGRID) [PMID 28298427]; GYG2 (BioGRID) [PMID 33961781]; HTR2B (IntAct/BioGRID) [PMID 28298427]; PPP1CC (IntAct/BioGRID) [PMID 26186194, 28514442, 33961781]; PTGER4 (IntAct/BioGRID) [PMID 28298427]; PYGB (BioGRID) [PMID 33961781]; UBE3A (BioGRID) [PMID 31329371]; WDR5 (IntAct/BioGRID) [PMID 26186194, 27705803, 28514442, 33961781].